Organism: Schizosaccharomyces pombe
Source: PomBase single-locus phenotype annotations

Genes whose perturbation gives this phenotype (2):
- ofd1 (2-oxoglutarate and Fe(2+) dioxygenase domain-containing protein 1): ofd1delta (deletion, Western blot assay) PMID:29083304
- fxn1 (frataxin): fxn1delta (deletion, Western blot assay) PMID:23115244

Phenotype: increased protein level during cellular response to oxygen
A cell phenotype observed in the vegetative growth phase of the life cycle in which the amount of protein measured in a cell during a cellular response to the level of oxygen is higher than normal. Total protein or a specific protein may be affected.
Identifier: FYPO:0001255
Synonyms: increased protein level during cellular response to oxygen during vegetative growth; increased protein level during cellular response to oxygen levels
Parent terms: is a increased protein level during vegetative growth
